Lentivirus Infections
Rattus norvegicus, Rat Genome Database disease ontology annotations

Virus diseases caused by the Lentivirus genus. They are multi-organ diseases characterized by long incubation periods and persistent infection.

Identifier: DOID:9005091
Synonyms: Lentivirus infection
Parent terms: is a Retroviridae Infections
Child terms with annotated genes: human immunodeficiency virus infectious disease (200)
Evidence codes: ISO sequence orthology

Genes annotated directly (3):
- Mir150 (microRNA 150): ISO from CTD PMID:26937033
- Mir190b (microRNA 190b): ISO from CTD PMID:26937033
- Irak1 (interleukin-1 receptor-associated kinase 1): ISO from CTD PMID:26937033

Further genes annotated to more specific terms (200):
Abcb1a, Abcb1b, Abce1, Adipoq, Adrb2, Adrb3, Agtr1a, Agtr2, Aicda, Alb, Alyref, Aph1b, Apoa1, App, Arap3, Arhgap4, Arhgap44, Arhgdia, Arhgdib, Atm, Bace1, Bag3, Bax, Bcl2, Birc2,
Birc3, Bst2, C3, Ccl11, Ccl2, Ccl3, Ccl4, Ccl5, Ccr2, Ccr3, Ccr5, Cct3, Cct5, Cct7, Cd163, Cd209d, Cd274, Cd28, Cd4, Cd40, Cd40lg, Cd68, Cd8a, Cdc42, Cdk5,
Cdkn1a, Clec4m, Clic1, Cops6, Cr2, Crp, Cx3cr1, Cxcl10, Cxcl12, Cxcr1, Cyp2b3, Ddx1, Ddx3x, Dnajc7, Egf, Eif3b, Eif4a1, Eif4ebp1, Eif6, Emg1, Ephb2, Epo, Ercc2, Fas, Fcer2,
Fcgr3a, Gadd45a, Gc, Grpel1, Gtf3a, Hdgf, Hp, Hsp90aa1, Hsp90ab1, Hspa9, Hspb1, Hspd1, Hsph1, Ido1, Ifna1, Ifng, Igf2, Il10, Il15, Il17d, Il18, Il1a, Il1b, Il2, Il21,
Il21r, Il27, Il2ra, Il6, Ilf2, Insr, Ipo7, Irs1, Kir3dl1, Klrk1, Kmt2e, Kpnb1, Lck, Lepr, Lmna, Lyn, Map2, Maz, Mbl2, Mdm2, Mfn1, Mki67, Mmp1, Mtor, Myh9,
Ncr1, Ncr3, Nefl, Nefm, Notch4, Nphs1, Npy, Nup88, Nutf2, Odc1, Ogg1, Olig2, Oprm1, Pdcd1, Pdgfb, Pla2g2a, Plaur, Pomc, Ppia, Ppib, Prf1, Prpf8, Psma4, Psma5, Psma6,
Psmb10, Psmb4, Psmc3, Psmc5, Psmd13, Psmd3, Psmd6, Psmd8, Psme1, Psme2, Psme3, Psme4, Ptch1, Rab11b, Rab32, Ran, Ranbp1, RT1-Ba, RT1-Bb, RT1-CE15, RT1-CE16, RT1-Da, RT1-Db1, Selp, Serpina1,
Sf3a3, Sfpq, Sigmar1, Sirt1, Slc11a1, Slc6a4, Snrpd3, Socs1, Socs3, Srf, Srsf1, Srsf9, Sting1, Taf9, Tlr3, Tnf, Tnfrsf1a, Tnfrsf1b, Tnfrsf8, Trem1, Trim5, U2af1, Vdr, Yy1, Zmpste24
